Gene list: enlarged myocardial fiber
Species: Mus musculus (genes given as human orthologs)
Database: Harmonizome dataset MPO Gene-Phenotype Associations
Description: increased size of the terminally differentiated, non-proliferative, cardiac muscle fibers, the multinucleated muscle cells of the heart (Mammalian Phenotype Ontology, MP_0004564)
Link: http://www.informatics.jax.org/searches/Phat.cgi?id=MP:0004564
Set type: phenotype
Association: gene-phenotype associations from phenotyping studies of knockout mice
Measurement: association by various assays depending on phenotype

Genes (33):
ADAM17, CACNA1C, CSRP2, CSRP3, CYP11B1, DNM1L, EPO, ESR2, FOXM1, GATA5, HBEGF, IER3, KLF15, KRAS, LAMA4, LEP, LTBP4, MYBPC3, MYH10, MYL2, MYLK3, NEK6, PLA2G4A, PPARG, PTPN11,
RAF1, SIRT7, SOD2, SOS1, TTN, VAV2, VEGFA, XIRP2
